Transcription factor: ZNF256 (zinc finger protein 256)
Species: Homo sapiens
Database: ChEA3 tissue library, urinary
Content: genes co-expressed with the factor in samples of this tissue

Co-expressed genes (300):
CSNK2A1, ALG10, GNPNAT1, ZNF550, ELOA, ZNF57, PARG, ANKRD18EP, ORC3, BMS1, ULK4P3, EIF2S3, LL22NC03-80A10.6, CASP8AP2, GAPDHS, ZNRF2P2, HSPA14, ZSCAN32, RP11-15H20.8, UBE2Q2P16, CTD-2116N17.1, MTRF1L, ULK4P2, KLRA1P, ZNF304,
RP1-152L7.5, C5orf34, ZCCHC18, ZNF416, POLR1E, RIOX1, RP11-96L14.7, MRPS31P4, OBI1, RNF2, RP3-461F17.3, RP11-27I1.4, ULK4P1, ZNF322, ERCC8, ALX3, C3orf38, GLUD1P3, PALB2, OR7E12P, FAM86HP, ZNF23, C3orf80, AC092835.2, ADAM21,
WRN, NDUFV2P1, EMG1, SLC30A5, TSTD3P, RPSAP41, RP11-145E5.5, BEND3P3, ZNF267, PARGP1, BMS1P4, AC243587.1, HMGN2P5, PHF24, RFPL3S, CENPN, CHSY3, ZNF761, MED6, ZNF174, ZKSCAN2, LA16C-306E5.2, ZNF512, UCHL3, GPN1,
RP1-302G2.5, TEX21P, RBFA, SMURF2P1, TDH, AGAP10P, TBC1D26, RCL1, MYOT, AGAP14P, ZNF705EP, FUT4, TMED7-TICAM2, STRIP1, SRP54-AS1, GFOD3P, MRPS31P5, OR5BK1P, ZNF845, BRMS1L, FAM91A3P, MNAT1, ZNF883, AC055876.1, TSLP,
H1-12P, RP11-77K12.5, RFPL1, RPL23AP53, PFN1P6, RPL7P42, RP11-55J15.2, SYNJ2BP-COX16, RP11-508N22.9, NKAPP1, RP11-1277A3.2, CHRNB2, RSU1P3, BMS1P2, ADAM20P1, BMS1P7, RP1-37E16.12, MIPEPP3, H3-7, FAM86FP, AC016582.2, RP11-343C2.9, IDSP1, RP11-402G3.3, CTD-2313N18.7,
RP11-23J9.6, H3P4, MGAT2, HCG22, AC023908.1, ZNF778, FAM187B2P, TCL1B, RRN3, ZBTB32, MISFA, DEFB109D, RP11-301M17.1, RPS10P14, PKD1L3, SUGT1P1, AC093724.2, SPTLC1P1, EXO5, NOL10, AP002884.2, PFN1P3, RP11-505K9.4, KDM8, MICE,
WASHC2FP, CCDC192, XX-FW81066F1.2, RP11-1223D19.2, OVOS2P, CCL27, RP11-295P9.13, E2F4, MRPL35P3, RP11-453E17.3, LGALS9DP, LRRC8B, DCP1A, PPP1R2P1, RP4-614O4.11, METTL17, RP11-113D6.10, RP11-551L14.8, TAS2R12P, ZNF569, PARP4P3, AC090774.2, RP11-382B18.5, ANKRD18CP, GPR79P,
RP11-123K3.4, RP11-402G3.5, SIGLEC22P, RP11-403F21.4, BMS1P21, OR52H2P, TEX12, RP11-369J21.13, RP11-506K19.1, RP11-458D21.5, CTC-295J13.3, C1QTNF9B, NANOS1, ZC3H10, CTD-2285G11.1, ZNF137P, RP11-303G3.6, FAM238A, RP11-23J9.7, RP11-274B21.13, RP11-193F5.4, DEFB109B, KRT18P7, ANTXRLP1, HSFY2,
AC005779.2, RP11-586K12.13, AC213203.1, RPL13P6, ENPP7P1, NOL12, HCG27, RP11-403I13.9, RP11-266K4.1, TRGV2, MRPL36, PFN1P4, PGA5, AC131097.4, RP11-403P17.5, NUP37, RP11-58C22.1, PFN1P8, ZFP90, TRGV1, RP11-98L12.2, HEATR4, CTXN2, CH17-13I23.3, PGBD4P3,
RP5-937E21.8, OR2C3, CSPG4P11, RP11-474N8.9, RAB40A, RP11-472I20.5, NARS2, ZNF705A, LA16C-60H5.7, RP11-407P15.1, ZNF410, RP11-795F19.5, IFITM4P, KDM4D, RP11-236F9.2, RP11-697N18.3, LINC00674, AC018804.6, GLUD1P2, CENPBD1P, PTCHD3P1, PPP1R2, GJA9, MBL1P, MMP25,
CCDC150P1, BEND3, RP11-885B4.2, FAM90A2P, GOLGA8M, RP11-104G3.2, RP11-727A23.8, REP15, GCSHP5, RP11-12A20.11, SHQ1, GS1-259H13.13, RP11-81A22.5, NUP210P3, VMA12, RP11-1221G12.2, RPS4XP16, RP13-33H18.1, RP11-157L3.6, EEF2KMT, DUXAP8, CR848007.2, INHCAP, TRBV27, RP11-404P21.9,
SMPDL3B, AC010547.9, ZNF629, YTHDF3, RAB40AL, RP11-119F19.4, HDX, TPTE2P3, RP11-69H7.2, RP11-763B22.3, AMMECR1L, RPS10P2, RP11-1280N14.3, HLA-J, AC130709.1, RP11-618P13.1, RP11-100G15.10, RP11-244K5.6, RP11-340E6.1, SNAPC5, OR5AH1P, RP11-84A14.6, TRGV3, ABCB4, GTF2H2C
